# dystonia

Organism: Mus musculus
Source: Mouse Genome Informatics, Mammalian Phenotype annotations of single-gene genotypes

impairment of muscle tone resulting in prolonged muscle contraction and involuntary movements such as repetitive movements, or twisting or writhing of the limbs

Genes whose perturbation gives this phenotype (23):
- 2310039L15Rik (RIKEN cDNA 2310039L15 gene): 2310039L15Rik<Tg(Prnp-SNCA*A53T)23Mkle>/2310039L15Rik<+> PMID:12084935
- Atcay (ATCAY kinesin light chain interacting caytaxin): Atcay<ji>/Atcay<ji>; Atcay<ji-hes>/Atcay<ji-hes> PMID:14556008
- Atp1a3 (ATPase, Na+/K+ transporting, alpha 3 polypeptide): Atp1a3<tm1.1Kwk>/Atp1a3<+> PMID:23652595; Atp1a3<tm1Ute>/Atp1a3<+> PMID:25523819; Atp1a3<tm1Mika>/Atp1a3<+> PMID:30071271
- Cacna1a (calcium channel, voltage-dependent, P/Q type, alpha 1A subunit): Cacna1a<tg>/Cacna1a<tg> PMID:22850483; Cacna1a<Wb>/Cacna1a<Wb> PMID:17376154; Cacna1a<tg-la>/Cacna1a<Wb> PMID:17376154; 3 more
- Dst (dystonin): Dst<dt-37J>/Dst<dt-37J>; Dst<tm1Efu>/Dst<tm1Efu> PMID:7736575; Dst<dt-alb>/Dst<dt-alb>; 7 more
- Ercc1 (excision repair cross-complementing rodent repair deficiency, complementation group 1): Ercc1<tm1Jhjh>/Ercc1<tm1Jhjh> PMID:17183314
- Hipk2 (homeodomain interacting protein kinase 2): Hipk2<tm1Ejh>/Hipk2<tm1Ejh> PMID:17159989
- Htra2 (HtrA serine peptidase 2): Htra2<mnd2>/Htra2<mnd2> PMID:12009762
- Inpp4a (inositol polyphosphate-4-phosphatase, type I): Inpp4a<tm1Tsak>/Inpp4a<tm1Tsak> PMID:20463662
- Lamb1 (laminin B1): Lamb1<Lt>/Lamb1<+> PMID:26705335
- Pcdh15 (protocadherin 15): Pcdh15<m2Btlr>/Pcdh15<m2Btlr>
- Pex7 (peroxisomal biogenesis factor 7): Pex7<tm1Rjaw>/Pex7<tm1Rjaw> PMID:12915479
- Ppargc1a (peroxisome proliferative activated receptor, gamma, coactivator 1 alpha): Ppargc1a<tm1Brsp>/Ppargc1a<tm1Brsp> PMID:15454086
- Prrt2 (proline-rich transmembrane protein 2): Prrt2<tm1d(KOMP)Wtsi>/Prrt2<tm1d(KOMP)Wtsi> PMID:32891704; Prrt2<tm1d(KOMP)Wtsi>/Prrt2<+> PMID:32891704
- Pts (6-pyruvoyl-tetrahydropterin synthase): Pts<tm1Thny>/Pts<tm1Thny> PMID:12734191
- Scn8a (sodium channel, voltage-gated, type VIII, alpha): Scn8a<med-J>/Scn8a<med-J> PMID:18791226; Scn8a<9J>/Scn8a<9J> PMID:26807988
- Sox2 (SRY (sex determining region Y)-box 2): Sox2<tm2Skn>/Sox2<tm3Skn> PMID:15240551
- Tor1a (torsin family 1, member A (torsin A)): Tor1a<tm1Calak>/Tor1a<tm1Calak> PMID:27168150
- Ttpa (tocopherol (alpha) transfer protein): Ttpa<tm1Hsz>/Ttpa<tm1Hsz> PMID:11752462
- Tubb4a (tubulin, beta 4A class IVA): Tubb4a<em1Avan>/Tubb4a<em1Avan> PMID:32463361
- Twist2 (twist basic helix-loop-helix transcription factor 2): Twist2<tm1(cre)Dor>/Twist2<tm1(cre)Dor> PMID:12553906
- Ugt1a2 (UDP glucuronosyltransferase 1 family, polypeptide A2): Ugt1<tm1.1Afmu>/Ugt1<tm1.1Afmu> PMID:22094718; Ugt1<tm1.1Afmu>/Ugt1<tm1.1Afmu> PMID:25062689
- Vps16 (VSP16 CORVET/HOPS core subunit): Vps16<em1Weli>/Vps16<em1Weli> PMID:27174565

Further genes annotated to more specific terms (2):
- Slc39a14 (solute carrier family 39 (zinc transporter), member 14)
- Slc26a4 (solute carrier family 26, member 4)

Identifier: MP:0005323
Parent terms: is a abnormal involuntary movement; is a abnormal muscle tone
Child terms with annotated genes: torticollis (2)
